Organism: Mus musculus
Source: Gene Ontology annotations
Aspect: molecular function
Evidence codes: IEA electronic annotation; ISO sequence orthology

Genes annotated directly (2):
- Scaf8 (SR-related CTD-associated factor 8): enables, IEA; ISO
- Rpap2 (RNA polymerase II associated protein 2): enables, IEA

Further genes annotated to more specific terms (67):
Ago1, Ago2, Ahr, Ar, Brd4, Ccar2, Cdc73, Crebbp, Ctdp1, Ctr9, Dhx9, Drap1, Edf1, Elof1, Elp2, Erbb2, Ercc1, Ercc4, Ercc5, Esr1, Esrrb, Fbl, Foxf2, Gpn1, Gtf2a1,
Gtf2a2, Gtf2b, Gtf2e2, Gtf2f1, Hnrnpu, Leo1, Maf1, Myzap, Ncoa3, Nolc1, Nop58, Paf1, Pcf11, Pcif1, Polr2m, Recql5, Rprd1a, Rprd1b, Rprd2, Rtf1, Rtraf, Ruvbl1, Ruvbl2, Scaf1, Scaf4,
Smyd2, Smyd3, Spty2d1, Supt4a, Supt4b, Taf1, Taf7, Tbp, Tcf4, Trp53, Uri1, Uvssa, Wac, Wdr43, Whr1, Zfp326, Znhit6

GO term: RNA polymerase core enzyme binding
Binding to an RNA polymerase core enzyme, containing a specific subunit composition defined as the core enzyme.
Identifier: GO:0043175
Parent terms: is a RNA polymerase binding
Child terms with annotated genes: RNA polymerase II complex binding (65); RNA polymerase III core binding (1); RNA polymerase I core binding (2)
